# SRFBP1

Organism: Homo sapiens
Source: miEAA, NPInter mature

microRNAs (34):
hsa-miR-1226-3p hsa-miR-1237-3p hsa-miR-126-3p hsa-miR-1261 hsa-miR-1279 hsa-miR-132-3p hsa-miR-134-5p hsa-miR-136-3p hsa-miR-202-3p hsa-miR-212-3p hsa-miR-22-3p hsa-miR-29a-3p hsa-miR-29b-1-5p hsa-miR-3116 hsa-miR-3121-3p hsa-miR-3126-3p hsa-miR-3145-3p hsa-miR-3160-3p hsa-miR-3161 hsa-miR-337-3p hsa-miR-34c-3p hsa-miR-4261 hsa-miR-4311 hsa-miR-433-3p hsa-miR-489-3p
hsa-miR-514a-3p hsa-miR-514b-3p hsa-miR-587 hsa-miR-590-3p hsa-miR-605-5p hsa-miR-622 hsa-miR-656-3p hsa-miR-885-3p hsa-miR-944
